G49874UX
Homo sapiens, Enrichr library GlyGen Glycosylated Proteins 2022

Set type: proteins carrying a glycan
Resource: https://www.glygen.org/

Genes (70):
AFP APMAP ASPH AZGP1 BACE1 BGN CALR CALU CD24 CD40LG CELA3B CERS2 CLIP1 CLPTM1L CLU COL12A1 COLGALT1 CRELD2 CSN1S1 DCN EGFR EPO F8 FKBP10 FN1
HSP90B1 HYOU1 IFI30 IFNG IL2 ITGB1 ITIH4 KLK3 KLKB1 LAMP1 LMAN2 LRPAP1 LTBP1 LTF MPO OLFML3 PAEP PCYOX1 PIGR PLG PLOD3 POSTN PRKCSH PRNP PSAP
RCN1 RCN3 RPN2 SCGB2A2 SEL1L SERPINH1 SERPINI1 SIGLEC5 SIGLEC7 SIGLEC8 SSR1 SSR2 SUN2 TG THBS1 TIMP1 TMED9 TMEM106B UGT8 UMOD
